# radiosensitizing

Organism: Homo sapiens
Source: Harmonizome dataset GeneRIF Biological Term Annotations
Set type: biological term
Association: gene-biological term associations from literature-supported statements describing functions of genes
Measurement: association by literature curation

Genes (11):
- BRCA2 (BRCA2 DNA repair associated)
- BUB1 (BUB1 mitotic checkpoint serine/threonine kinase)
- BUB1B (BUB1 mitotic checkpoint serine/threonine kinase B)
- CCNB2 (cyclin B2)
- DPYD (dihydropyrimidine dehydrogenase)
- EGFR (epidermal growth factor receptor)
- PLK1 (polo like kinase 1)
- PRC1 (protein regulator of cytokinesis 1)
- PRKDC (protein kinase, DNA-activated, catalytic subunit)
- RPA1 (replication protein A1)
- SOD2 (superoxide dismutase 2)
